Organism: Homo sapiens
Source: ChEA3 tissue library, pancreas
Content: genes co-expressed with the factor in samples of this tissue

Co-expressed genes (300):
RP11-129O7.2, RP4-728D4.3, RPS27P25, NDUFS5P3, RP11-211A18.2, RP1-196A12.1, OR5BT1P, PNLIPP1, RP11-113K21.1, RP11-401F2.2, RP11-113C12.8, RP11-115M14.1, RPS27P27, TVP23BP1, YPEL5P2, NMNAT1P1, ELOCP31, RP11-820K3.2, RBMX2P3, RPEL1, RP5-1050K3.3, AC013267.1, OR7E111P, OR4F13P, AC007562.1,
RP11-15B17.2, RP11-458I7.1, RPL21P5, HSPE1P2, RP11-567M21.3, GRPEL2P2, CIR1P3, RP11-132G19.3, CBX3P8, RP11-363H12.1, RBMY2FP, RP11-97O12.3, OSTCP5, MS4A13, MED28P8, RP11-609L23.2, MRPS21P1, CYCSP4, RP11-700P18.2, OR7E37P, OR10AE3P, IGBP1P1, AC096649.1, CTD-2651B20.4, RP1-144C9.2,
RPS15AP40, RPL17P40, RP11-809H16.3, LRRC74A, RP11-112J1.1, SCT, COX8C, RPL12P6, COX5AP2, RP11-108B14.4, RP11-270L13.1, RP11-366I13.3, RP4-575N6.2, C1orf141, RP11-402L1.12, CTD-2028E8.1, AP000797.2, OR4C1P, FTLP10, GSTO3P, AP000889.2, EIF4A1P3, RP11-234N17.1, RP11-730A19.7, HIGD1C,
RP11-69M1.4, RP11-1042B17.2, OR52N3P, RP1-290I10.2, FXYD6-FXYD2, RP1-303A1.1, VDAC1P4, RP11-234B24.5, RPL11P5, RFESDP1, CTD-2014N11.1, CDIPTOSP, MTND5P23, H3-5, RP4-612C19.1, PGAM1P11, RP11-715J22.1, RP11-718B12.5, RP11-119H12.1, USP9YP4, RPL34P1, RP11-429A20.2, RP1-140K8.2, FRMD8P1, RP4-665N4.4,
RP11-71C5.2, RP11-569G9.7, RP11-227H15.7, RP11-680L20.1, AC007389.2, GS1-388B5.4, RP11-5O23.1, CRIPTO3, RPS15AP17, DCAF4L2, RPL21P13, RP11-333A23.2, RPL13P, CTD-2182N23.1, EIF3EP2, RPS2P1, DUTP5, OR7E46P, MTATP6P13, RP11-182J1.14, RP5-1068B5.1, RP11-158I9.1, RP11-81A22.5, WASHC2EP, RP11-330C7.3,
SCGB1D2, CCDC70, RP11-254G11.1, RPL36AP21, RP11-277B15.1, RP11-51L5.1, RP11-401E9.3, MYBPHL, ELOCP3, RPL21P9, RP11-306I1.1, RPS26P56, NXT1P1, RP11-151H2.3, FHP1, RP4-612B18.1, PPP1R2P10, RPS15AP24, OR7E13P, RP11-175E9.2, MRPS16P2, RPS7P2, IL26, HIGD1AP8, RP11-793K1.1,
RP11-58A11.2, PPIAL4C, RP11-98D18.7, RP11-571F15.3, AC136612.1, GTF3AP6, SAP18P2, EI24P1, RP11-347H15.5, TMA16P2, RPL17P37, RP1-21O18.3, NDUFS5P2, CKAP2P1, OR7E43P, RPS2P52, CTD-2086L14.1, HSPE1P1, TAS2R42, RPL13P2, SPTLC1P4, RAB42P1, KRTAP5-7, PRR23C, ARL6IP1P2,
OR7E23P, RPLP1P13, SAR1AP3, RPL13AP, RP11-578F21.3, ALG1L9P, KNOP1P4, RP11-90E9.1, SAA3P, RP5-1136G2.1, BCL2L10, AC133551.1, RP11-434J24.2, CTD-2410N18.1, RP11-195C7.2, RP11-67P15.1, RP11-325E5.4, RP11-428G5.1, RPL12P33, EIF4A1P13, RP11-439A17.5, IL17C, OR51A3P, UNGP1, OR12D3,
RP11-22C11.1, OR51N1P, RP5-1065J22.4, RPL21P112, SERBP1P4, SNRPCP14, RPL21P50, RPL5P15, RPL23AP58, RP11-203I16.7, RPL17P49, C16orf86, C2orf69P1, RP11-487I5.4, RP11-359M6.2, RPS24P16, OR7E106P, AC025750.5, CH17-60O17.11, IGHVII-44-2D, RP11-244J10.1, RP11-463C8.5, AC005229.7, GPR12, RPL27AP8,
RPL21P23, CTD-2515H24.1, PPP1R1AP1, CALM1P2, OR4A40P, USP9YP3, RPS17P1, BGLAP, RPL23AP16, TMCO2, NACAP5, RP11-597K23.1, MAGOH3P, RPL27AP, USP29, HMGB3P1, RP11-453D16.2, RP11-203F10.6, RP11-692M12.5, AC017079.4, RPL21P116, CTD-2651C21.3, RPS26P28, RPL13P6, DUXA,
RP11-466F5.3, RP11-295P9.2, SUGT1P3, AC104634.3, RPL21P132, OR4N2, MAGEB10, ATOH7, UBE2L5, RPL22P11, RPL7P21, AC068044.1, RP11-266L9.4, RP11-591L14.1, RP11-16L9.1, RPL29P28, AC007551.2, HSPB2-C11orf52, VWC2, RP11-310N16.1, HMGB1P42, RP11-118F2.2, NACAP7, RPS7P3, GGTA2P,
ATP5MC1P7, RP11-6K23.1, RPS2P24, NELL1, EEF1GP4, BANF1P1, RP11-587D21.1, RP11-159H3.1, AC074019.2, DHRS4L1, SNRPCP6, RP11-195C7.3, RP11-360O19.5, RPSAP27, RP11-165H4.2, RP11-671E7.1, VSIG8, RP13-824C8.2, TUBB4BP3, FAM25G, OR7E26P, RPL34P23, ZFYVE9P1, CH17-125A10.1, RP11-160H12.3

Transcription factor: HSFY1 (heat shock transcription factor Y-linked 1)
